Organism: Drosophila melanogaster
Source: Gene Ontology annotations
Aspect: biological process
Evidence codes: IMP mutant phenotype

Genes annotated directly (1):
- Akt (Akt kinase): involved in, IMP PMID:16611817

GO term: long-term synaptic depression
A process that modulates synaptic plasticity such that synapses are changed resulting in the decrease in the rate, or frequency of synaptic transmission at the synapse.
Identifier: GO:0060292
Synonyms: long term synaptic depression
Parent terms: is a regulation of synaptic plasticity; is a negative regulation of synaptic transmission
